# arrhythmogenic right ventricular dysplasia 10

Organism: Homo sapiens
Source: GenCC gene-disease validity submissions

Genes (1):
- DSG2 (desmoglein 2): definitive (autosomal dominant, Ambry Genetics); moderate (autosomal recessive, Ambry Genetics); strong (autosomal dominant, Labcorp Genetics (formerly Invitae)) PMID:17105751 PMID:23381804; definitive (autosomal dominant, G2P) PMID:16505173 PMID:16823493; 1 more

Identifier: MONDO:0012434
